Organism: Homo sapiens
Source: ChEA3 tissue library, cervix
Content: genes co-expressed with the factor in samples of this tissue

Co-expressed genes (300):
ZBTB26 RBAK KLHL31 RANBP6 LUC7L3 MTX3 FUBP1 TCERG1 PTAR1 ZBTB33 ZNF678 ZNF248 DENND11 MTERF2 NEU3 RBM12B ADAT2 ZDHHC23 ZRANB2 RBM26 ZC3H11A ZNF749 KHDC4 RANBP3L PAXBP1
ARGLU1 CPSF6 ZBTB5 PRPF39 PNISR RNF169 RLIM FBXO22 CCNYL2 AC013267.1 CDCA7 XRCC2 ZNF572 SRSF1 RP11-562I5.1 FBXO43 SRSF11 HNRNPA1P16 SLC16A6P1 ZKSCAN8 ZNF594 ZNF207 NUFIP2 NR2C1 ELK4
EPM2AIP1 CTAGE7P RP11-192M23.1 FBXO9 RNPC3 CAPRIN2 ZGRF1 ZSCAN12 ZSCAN9 RP11-573D15.1 HNRNPDL PURB ASB14 MBLAC2 PRKAB2 NKTR TLCD4-RWDD3 PNN SKIC3 NTAN1P2 PHOSPHO2 TRMT13 PANK3 KITLG POLG2
ZNF623 CRYGS RP11-577H5.1 TMX2P1 DIO2 ALG10B PTCD3 SAGE1 DNM1L ZBED5 SLC5A3 ZBED8 DDX17 U2SURP METTL3 FNBP4 GGTA2P RP11-210N13.1 SLC25A36 ZNF300 SETD6 DCUN1D4 MFSD8 TARBP1 TEX56P
AC002310.10 ETAA1 ZNF266 PLEKHA8 ZNF621 TEX2 ATP5F1AP10 CHML USP45 PTCD2 VWDE ACAD11 CCDC54 FAM76B ZNF589 EFCAB7 RP11-562I5.2 RP11-266L9.3 ZNF449 TRAF5 OTUD3 MAT2A TIA1 CRYZP1 MAGOH2P
PRP4K GFOD1 FAM185BP MYSM1 ZNF398 LRRC58 TTC14 RP11-568G11.4 TIGD2 XPO4 ARHGAP21 DHX15 DGKE NBPF8 ACSBG2 RP11-536L3.4 SEC22C NSMCE4A ZNF33B CMTM4 SCO1 CTC-360J11.4 PLPP6 RAVER2 CRKL
PRKAA2 AMIGO1 PTPDC1 JRKL AP000866.1 UBA5 ZXDA SMAD5 AC024937.6 SLF1 RP11-467H10.1 ANAPC4 YOD1 NDUFAF7 CPB2 ZNF326 RP11-474L23.3 ACKR4 WDR11 PURA RPL6P9 DMXL1 CCT6A3P ZNF121 NFE2L3P1
BRWD1 RP11-480G7.2 FRG1GP DYRK2 WDR35 ANAPC5 CDC7 CCAR1 OR1F12P CEP152 RBMXL1 EDDM3B LRP6 TUBE1 POGK CEP120 HEMK2 MRPS25 CREBZF LSM11 REV1 LRRC46 AC024560.3 TEX15 THOC1
AC064850.4 ZBTB37 TMTC4 ZNF37A RP11-673D15.9 HNRNPH1 ZNF587 ZXDB RP11-175P13.3 CEP295 ZNF451 AHSA2P CH17-258A22.4 MRPL15P1 UBE2G2 IL17RB CEP57 TTC21B MSANTD2 SLC25A27 RP11-474D14.2 TAS2R6P GNL3 KLHL9 ZBTB34
MLH3 CENPF FAM219B TRIM52 RP5-882O7.4 LUC7L2 YTHDC2 FASTKD1 PDZD8 SLC35G1 NUDT13 RIMBP3C FRG1FP DDX42 PKN2 RCOR3 MSANTD4 SENP6 RP11-777F6.3 FHIP2A RP11-114F3.5 SYT15 DCAF16 PTPN4 NHLRC3
ZNF852 ZMYM2 NHLRC2 PDE4D PPP4R3B RIMKLBP2 RP11-631M21.7 SLC11A2 RPL31P50 CTA-246H3.11 ZNF189 CBX5P1 MPHOSPH9 RHEBP2 AK3P3 METAP1D HMGN1 KLHL11 RBM25 BIVM AC011290.5 MCM9 METTL4 PHIP CEP290
CAPN7 AC006130.4 IGHVIII-44 RFXAP RAG2 MRE11 PAN2 ZNF507 RP3-408N23.4 NR2C2 RMP64 PRKD3 SACS PUS7L MKRN2OS SEC61A2 SHOX2 UQCC5 HNRNPU KIAA0753 FAM185A OTUD6B PDIK1L TAS2R20 DNA2

Transcription factor: ZFP62 (ZFP62 zinc finger protein)
